Disease: Prader-Willi syndrome due to translocation
Species: Homo sapiens
Database: Orphanet rare diseases and associated genes
Identifier: ORPHA:177907
Parent terms: is a Prader-Willi syndrome

Associated genes (1):
- SNRPN (small nuclear ribonucleoprotein polypeptide N): role in the phenotype, PMID:11159938 PMID:12154412 PMID:8845846
